(RS)-(TETRAZOL-5-YL)GLYCINE
Homo sapiens, DGIdb

Targets (5):
- GRIN2A (glutamate ionotropic receptor NMDA type subunit 2A): agonist; GuideToPharmacology
- GRIN2C (glutamate ionotropic receptor NMDA type subunit 2C): agonist; GuideToPharmacology
- GRIN1 (glutamate ionotropic receptor NMDA type subunit 1): agonist; GuideToPharmacology
- GRIN2B (glutamate ionotropic receptor NMDA type subunit 2B): agonist; GuideToPharmacology
- GRIN2D (glutamate ionotropic receptor NMDA type subunit 2D): agonist; GuideToPharmacology
